linear element
Candida albicans SC5314, Gene Ontology annotations

A proteinaceous scaffold associated with fission yeast chromosomes during meiotic prophase. Linear elements consist of a protein complex, LinE, with four main structural components (Rec10, Rec25, Rec27, and Mug20 in S. pombe) associated with chromatin. The resulting structure is related to but not equivalent to the synaptonemal complex.

Identifier: GO:0030998
Parent terms: is a synaptonemal structure
Aspect: cellular component
Evidence codes: IEA electronic annotation

Genes annotated directly (2):
- CAALFM_C207530CA (serine/threonine protein kinase): located in, IEA
- SMT3 (SUMO family protein): located in, IEA
